Mtdh
Mus musculus, miEAA, miRTarBase mature

microRNAs (5):
mmu-miR-30e-5p, mmu-miR-30a-5p, mmu-miR-30b-5p, mmu-miR-30c-5p, mmu-miR-30d-5p
